microRNA set: lymphocyte activation
Species: Mus musculus
Database: miEAA, miRPathDB GO Biological process mature

microRNAs (5):
mmu-miR-344-3p, mmu-miR-344c-3p, mmu-miR-3078-5p, mmu-miR-1843a-3p, mmu-miR-378a-3p
